Organism: Homo sapiens
Source: Enrichr library lncHUB lncRNA Co-Expression
Set type: genes whose expression correlates most with the named gene across public RNA-seq samples
Resource: https://amp.pharm.mssm.edu/lnchub/

Genes (100):
- ADAM20 (ADAM metallopeptidase domain 20)
- AFG2A (AAA ATPase AFG2A)
- ARL10 (ARF like GTPase 10)
- ATM (ATM serine/threonine kinase)
- ATXN1 (ataxin 1)
- ATXN3L (ataxin 3 like)
- C11orf65 (chromosome 11 open reading frame 65)
- CCDC141 (coiled-coil domain containing 141)
- CDH19 (cadherin 19)
- CHML (CHM like Rab escort protein)
- CIMAP1A (ciliary microtubule associated protein 1A)
- CPLANE1 (ciliogenesis and planar polarity effector complex subunit 1)
- CTAG1B (cancer/testis antigen 1B)
- DDI1 (DDI proteasomal shuttling factor 1)
- DISC1 (DISC1 scaffold protein)
- DSTYK (dual serine/threonine and tyrosine protein kinase)
- ETV5 (ETS variant transcription factor 5)
- FAM184B (family with sequence similarity 184 member B)
- FSIP2 (fibrous sheath interacting protein 2)
- GAS2L3 (growth arrest specific 2 like 3)
- GJC1 (gap junction protein gamma 1)
- GNG2 (G protein subunit gamma 2)
- GNG7 (G protein subunit gamma 7)
- GPC2 (glypican 2)
- GPR17 (G protein-coupled receptor 17)
- GPR179 (G protein-coupled receptor 179)
- HACE1 (HECT domain and ankyrin repeat containing E3 ubiquitin protein ligase 1)
- HDX (highly divergent homeobox)
- HMCN1 (hemicentin 1)
- IGSF11 (immunoglobulin superfamily member 11)
- IL5 (interleukin 5)
- KHDRBS3 (KH RNA binding domain containing, signal transduction associated 3)
- KIAA1755 (KIAA1755)
- KLF12 (KLF transcription factor 12)
- LIX1L (limb and CNS expressed 1 like)
- LOXL3 (lysyl oxidase like 3)
- LRRTM2 (leucine rich repeat transmembrane neuronal 2)
- MAGEC2 (MAGE family member C2)
- MBD5 (methyl-CpG binding domain protein 5)
- MEOX2 (mesenchyme homeobox 2)
- MIA (MIA SH3 domain containing)
- MIA-RAB4B (MIA-RAB4B readthrough (NMD candidate))
- MLH3 (mutL homolog 3)
- MMP16 (matrix metallopeptidase 16)
- MOSMO (modulator of smoothened)
- MYOCOS (myocilin opposite strand)
- NABP1 (nucleic acid binding protein 1)
- NES (nestin)
- OR2A4 (olfactory receptor family 2 subfamily A member 4)
- OR51B6 (olfactory receptor family 51 subfamily B member 6)
- OR51M1 (olfactory receptor family 51 subfamily M member 1)
- OR52E4 (olfactory receptor family 52 subfamily E member 4)
- OR52E5 (olfactory receptor family 52 subfamily E member 5)
- OR52E6 (olfactory receptor family 52 subfamily E member 6)
- OR52E8 (olfactory receptor family 52 subfamily E member 8)
- OR52N1 (olfactory receptor family 52 subfamily N member 1)
- OR52N5 (olfactory receptor family 52 subfamily N member 5)
- OR56B1 (olfactory receptor family 56 subfamily B member 1)
- P2RX7 (purinergic receptor P2X 7)
- POU5F2 (POU domain class 5, transcription factor 2)
- PRAME (PRAME nuclear receptor transcriptional regulator)
- PRSS35 (serine protease 35)
- PRSS37 (serine protease 37)
- REV3L (REV3 like, DNA directed polymerase zeta catalytic subunit)
- RICTOR (RPTOR independent companion of MTOR complex 2)
- ROPN1 (rhophilin associated tail protein 1)
- SACS (sacsin molecular chaperone)
- SHC4 (SHC adaptor protein 4)
- SLC35B4 (solute carrier family 35 member B4)
- SLC4A7 (solute carrier family 4 member 7)
- SLC7A11 (solute carrier family 7 member 11)
- SLF2 (SMC5/6 complex localization factor 2)
- SOX10 (SRY-box transcription factor 10)
- SOX5 (SRY-box transcription factor 5)
- SPATA31G1 (SPATA31 subfamily G member 1)
- SPRED1 (sprouty related EVH1 domain containing 1)
- SPRY4 (sprouty RTK signaling antagonist 4)
- SRGAP2 (SLIT-ROBO Rho GTPase activating protein 2)
- TAS2R13 (taste 2 receptor member 13)
- TAS2R19 (taste 2 receptor member 19)
- TAS2R3 (taste 2 receptor member 3)
- TAS2R30 (taste 2 receptor member 30)
- TAS2R31 (taste 2 receptor member 31)
- TAS2R4 (taste 2 receptor member 4)
- TAS2R43 (taste 2 receptor member 43)
- TCP10L3 (t-complex 10 like 3 (pseudogene))
- TMEM229B (transmembrane protein 229B)
- TNMD (tenomodulin)
- TRIB2 (tribbles pseudokinase 2)
- TRO (trophinin)
- TTLL2 (tubulin tyrosine ligase like 2)
- WNT5A (Wnt family member 5A)
- XKR5 (XK related 5)
- ZFYVE16 (zinc finger FYVE-type containing 16)
- ZKSCAN2 (zinc finger with KRAB and SCAN domains 2)
- ZNF407 (zinc finger protein 407)
- ZNF460 (zinc finger protein 460)
- ZNF462 (zinc finger protein 462)
- ZNF483 (zinc finger protein 483)
- ZNF595 (zinc finger protein 595)

Gene set: LINC01893
